Organism: Homo sapiens
Source: Enrichr library PheWeb 2019
Set type: genes mapped to variants associated with a trait
Resource: http://pheweb.sph.umich.edu/

Genes (25):
AADACL3, ABHD5, ACTR3C, BLMH, BOD1L1, CEP295, CFAP107, CHN1, CPD, DMXL2, GOSR1, MKNK2, NSUN6, PDLIM1, PRAMEF1, PSD3, PSMB1, RSRC1, SEL1L, SILC1, SIPA1L2, TAF1D, TBC1D7, TMIGD1, VAC14

Gene set: Cystitis and urethritis
